GO term: protein C-terminal S-isoprenylcysteine carboxyl O-methyltransferase activity
Species: Canis lupus familiaris
Database: Gene Ontology annotations
Description: Catalysis of the reaction: S-adenosyl-L-methionine + protein C-terminal S-farnesyl-L-cysteine = S-adenosyl-L-homocysteine + protein C-terminal S-farnesyl-L-cysteine methyl ester.
Identifier: GO:0004671
Synonyms: protein-S-isoprenylcysteine O-methyltransferase activity
Parent terms: is a protein C-terminal carboxyl O-methyltransferase activity; is a S-adenosylmethionine-dependent methyltransferase activity
Aspect: molecular function
Evidence codes: IEA electronic annotation

Genes annotated directly (1):
- GPR153 (G protein-coupled receptor 153): enables, IEA
